Relations of Homo sapiens CIAPIN1P in curated interaction databases, through Pathway Commons

CIAPIN1P interacts with EWSR1 (BioGRID) [PMID 24999758].